Organism: Rattus norvegicus
Source: PathWhiz, Enrichment Map gene sets
Note: members projected from human orthologs

Genes (11):
- Aldob (aldolase, fructose-bisphosphate B)
- Rpia (ribose 5-phosphate isomerase A)
- Pfkl (phosphofructokinase, liver type)
- Pgls (6-phosphogluconolactonase)
- Pgm1 (phosphoglucomutase 1)
- Gpi (glucose-6-phosphate isomerase)
- Fbp1 (fructose-bisphosphatase 1)
- Prps1 (phosphoribosyl pyrophosphate synthetase 1)
- Tkt (transketolase)
- G6pd (glucose-6-phosphate dehydrogenase)
- Rpe (ribulose-5-phosphate-3-epimerase)

Pathway: Pentose Phosphate Pathway
Identifier: PW088265
